# positive regulation of xenophagy

Organism: Mus musculus
Source: Gene Ontology annotations
Aspect: biological process
Evidence codes: IEA electronic annotation; IGI genetic interaction; IMP mutant phenotype; ISO sequence orthology; ISS sequence or structural similarity

Any process that activates or increases the frequency, rate or extent of xenophagy.

Genes annotated directly (12):
- Igtp (interferon gamma induced GTPase): involved in, ISO
- Rnf31 (ring finger protein 31): involved in, ISS; IEA; ISO
- Nod1 (nucleotide-binding oligomerization domain containing 1): acts upstream of or within, IMP (occurs in macrophage; positively regulates xenophagy) PMID:22033934
- Ripk2 (receptor (TNFRSF)-interacting serine-threonine kinase 2): acts upstream of or within, IMP (occurs in macrophage; positively regulates xenophagy) PMID:22033934
- Tlr2 (toll-like receptor 2): acts upstream of or within, IMP (occurs in macrophage; positively regulates xenophagy) PMID:22033934
- Tbk1 (TANK-binding kinase 1): involved in, IMP PMID:21617041
- Irgm2 (immunity-related GTPase family M member 2): involved in, ISO
- Optn (optineurin): involved in, IEA; ISO
- Nod2 (nucleotide-binding oligomerization domain containing 2): acts upstream of or within, IMP (occurs in macrophage; positively regulates xenophagy) PMID:22033934; IMP (occurs in dendritic cell; positively regulates xenophagy) PMID:22033934
- Lrsam1 (leucine rich repeat and sterile alpha motif containing 1): involved in, ISS; IEA
- Mapk3 (mitogen-activated protein kinase 3): acts upstream of or within, IGI with Mapk1 (occurs in dendritic cell; positively regulates xenophagy) PMID:22033934
- Irgm1 (immunity-related GTPase family M member 1): involved in, ISO

Identifier: GO:1904417
Synonyms: up regulation of xenophagy; up-regulation of xenophagy; upregulation of xenophagy
Parent terms: is a positive regulation of macroautophagy; is a positive regulation of defense response; is a positive regulation of response to external stimulus; is a regulation of xenophagy
Regulates: positively regulates xenophagy
